Organism: Homo sapiens
Source: Harmonizome dataset GDSC Cell Line Gene Expression Profiles
Set type: cell line
Association: gene-cell line associations by differential expression of gene across cell lines
Measurement: gene expression by microarray

High expression (251):
GPR50 GAL MFAP1 UBE2N MCHR1 LRRC49 SMUG1 SLC5A7 ZWILCH PRSS12 SNX1 CHRNA3 NPY SNX7 HTR3A HTR4 SYN2 EXTL2 FNDC3A CHRNA5 GUCA1A MYRIP CHRNB4 DIABLO L3MBTL1
BTBD1 NGRN EXOC4 OAZ2 MGAT4C PHTF1 STX2 MAGEB1 GPR22 CDK5 SSX1 GAP43 CRH APLNR TMOD1 THAP10 HDGFL3 MORF4L1 DNM1L BUB3 ZDHHC17 ENTPD3 VIP CYSLTR2 EIF2B1
ASTN1 RB1 EML4 PFDN6 PHOX2B TPTE FOLH1 GTF2A2 RAPGEF4 RIMBP2 ANK2 YAF2 SV2C DCUN1D4 ZNF235 LOC650293 SCHIP1 SCG2 CYB5R4 CEP162 NAT2 LARP4 GNG3 TRDN ACTR6
CASP3 DBH SYT11 LMO1 MED4 LRRC8B RET FAM32A PCDHB11 NPY2R TMEM35A MAOA SCN9A ELAVL4 SLC18A3 SRSF9 SLC25A17 NCBP1 CBR4 UBE2NL CTNNA2 USP6 DPP6 KLRG1 RHOBTB1
PPP1R12B STMN4 P2RX3 NECAP1 SLCO1A2 EMCN PHOX2A CELF3 TIMM23 SLC30A9 PRSS3 CCT2 SPAG6 PLXNA2 GPR19 OR2H1 RAB11A HPCAL4 MAP2K4 DGKI MNS1 CLASP2 ZNF702P IMPA1 TBK1
HMGN4 LGI1 KCNK10 CNTFR RGS5 RNF34 KCNAB1 MAP9 ADAMTS3 SLC27A6 NRAS LEPROTL1 TTLL7 HAND2 TMEM176B SYNPO2 ING4 CSTF2 AQR PCDHB6 MMD DLK1 PSME3IP1 CHRNB1 SOAT2
HTR3B NOX3 GMFB AKAP6 STRA6 CRABP1 SYT1 NBEA C1D PDE6D GATA2 EPB41L3 KLRD1 SLC6A2 CCDC25 NEFM CTR9 FOLH1B TTBK2 KLF7 PIH1D1 ZKSCAN3 REG1B KLHDC8A FGF1
DZIP3 DHX16 SNX11 DAXX CNGB1 BBS4 OIP5 FTSJ3 DLGAP2 BAALC FERMT2 FAIM2 DCP2 MAB21L1 SCRG1 GCH1 TUSC3 BTBD9 HACD3 PPEF1 LINC02249 AKAP11 RAD51C ANXA2P3 CRCP
TPRKB TAC3 TENM4 MAD2L1 DKK2 MED6 AZIN1 GZMK TRIP4 SRP14 CASD1 ATXN2 SST MAP3K13 AGGF1 EYA1 SEMA6D TRPA1 PAFAH1B2 CYB561 PRPH SCG3 FAM30A FEM1B PBX3
EDNRA RAPGEF5 ABCB1 VPS33B RECQL MAGEA10 SUMO1 IFT56 MAPK8IP1 NME7 ARPP19 ABCD2 RALGAPB HAND1 RIC3 TDG YRDC SNRNP27 CAMTA1 CDK20 CENPQ PPP2R2B MAGEA4 SCN3B RTN1
DSCC1

Low expression (173):
MTHFSD, EPRS1, PPFIBP1, CANX, TMA7, REST, ZNF672, PTPN6, FYCO1, LIMS2, TBC1D9B, SYCP1, ANKRD2, RGS7, PABPC1, ATF5, HIGD2A, CDC37, PLAG1, PLAAT4, DEF6, NDUFB1, SPN, SLC25A30, COL8A2,
TNFRSF11B, STXBP2, CUX1, ABCC2, MCTP1, PRR7, ANKRD13C-DT, RUFY1, MYLIP, DDX41, RNF113A, HIP1R, PRKCD, FZD2, NOTCH1, SLC12A7, SLC39A8, MAPK9, GLB1, ALDOA, SRD5A2, AGPAT2, NBN, H2AC13, INHBE,
RPS5, TNNT1, NPM1, TFAP4, RPL37, RPL10, GPR137B, TYK2, TCIRG1, TCF25, MMP14, SIVA1, GPR135, LY96, DDX28, CARD10, RAP2B, IFI35, NOMO2, IFITM1, MYBPC1, MPG, H1-4, ITPR3, DSC3,
PIP5K1B, YTHDF1, GLYR1, ANKMY1, EMX1, TRIM28, CASP10, PABPC3, CD1D, SLC12A8, ZFPL1, BCL3, RPRD2, RPL10L, P2RY1, CYP24A1, FBXW4P1, BCAM, NR2C2, TBC1D2, CCDC85B, NBEAL2, DMD, RNH1, ATP6V0E1,
FTL, ENTPD6, RUNX3, SOX2, KCMF1, PFKFB3, RAB20, FBXW11, RPS19, FAM135A, MAF, ABCC6, YBX3, NME3, RNF43, DTX2, RRBP1, NOTCH2, GRHL2, IRS4, NFKB2, SSR4, BCR, ACTR1B, TRIP10,
ALOX5AP, SIRT2, CACNA1A, SLC66A2, TRPV1, CLTB, RSPH14, HTR1F, KDM4C, RREB1, FLT1, ELAVL1, SLC35F2, PIEZO1, ABCC1, CLK4, RPS20, BGLAP, GPR157, RPS29, HOXB6, IFITM2, JTB, FOXO4, RAC2,
IRF5, CAPN1, CCL7, NR0B1, YIPF2, ACTN4, DUSP7, ZHX2, RPL36, IKBKE, FGFR3, BCL2L1, MKNK2, ELSPBP1, SLC16A3, RPL14, ZFP36L1, LLGL1, FGFBP1, APOBR, ZDHHC18, FLRT1, TRAF3

Set: SK-N-FI
Neuroblastoma cell line; derived in 1979 from a bone marrow metastasis from a 11 year old Caucasian male with poorly differentiated embryonal neuroblastoma. (BRENDA Tissue and Enzyme Source Ontology, BTO_0004218)
